Transcription factor: GTF3A (general transcription factor IIIA)
Species: Homo sapiens
Database: ChEA3 tissue library, fibroblast
Content: genes co-expressed with the factor in samples of this tissue

Co-expressed genes (300):
PRELID1, PSMA7, FUCA2, UQCRQ, JTB, S100A10, FDX2, SCCPDH, CYC1, LSM4, NDUFAB1, PIN4, MRPS26, DNPH1, UQCRFS1, MIF, TMEM147, UQCR11, CAVIN3, TBCB, YWHAQ, HSPBP1, TOMM5, EMP3, SNRPD2,
EMC8, ARPC2, S100A16, RER1, PSMB1, NAA10, MCAT, GUK1, TUSC2, TMEM160, C1QBP, BID, ELOB, UBE2F, PFN1, NOL7, NME1, CLTA, NUDC, COX5A, MRPL37, NCBP2AS2, TRMT112, PSMD8, FXN,
PTRH1, SLC25A11, SNRPG, POLR2F, CD59, MRPS11, PSMC1, APRT, ATP5MC3, MYDGF, NDUFAF8, PPP2CA, GSTO1, EMC6, HSBP1, ATP5ME, EIF2B1, RHOC, YIF1B, CLIC1, AKR7A2, MRPS34, PSMC2, CHCHD1, C14orf119,
NDUFB10, SVIP, QDPR, COX7A2, OST4, ADI1, MCUB, NELFE, PSMG1, TXNDC17, VPS29, GCSH, S100A13, METTL26, MRPL51, OVCA2, WDR77, MRPL15, NDUFS8, SDF2L1, MRPL13, TIMM13, DPM2, ATOX1, NICOL1,
UBE2J2, TP53RK, POLDIP2, COPE, HSPE1, CNPY2, S100A6, TIMM22, PHB1, CARD16, PYURF, DRG1, COMMD7, RTL8C, TMEM70, CIB1, GLRX2, RITA1, RRAGA, ATP5MG, MRPS15, NHP2, ORMDL2, SHISA5, NOP10,
MRPL11, MPG, JPT1, TPST2, SELENOH, COQ2, AC027612.6, TMEM11, POLR2E, GLRX3, HOXB6, CHCHD2, PHLDA2, AURKAIP1, NUBP2, CACYBP, TIMM23, FAM32A, BRK1, MRPL12, RAB5IF, GHITM, TIMM10, DGCR6L, PARK7,
DNAJC8, ATP5F1E, PSMC3, CHLSN, IGFBP6, CLMB, MKKS, PPP1R14A, NME2, NDUFS5, NDUFA1, CSTB, PPA1, REEP5, FDX1, RAC1, SRP14, TMSB4X, MIEN1, NDUFA13, NAXE, NBDY, NTMT1, SAP18, DNAJC30,
YIF1A, UBE2D2, TSPAN3, C19orf33, DUT, UBE2L3, NUDT5, EIF5A, NXT1, NPC2, EID1, SMDT1, TRAPPC5, PPIA, ZNF771, TMED2, COMMD6, ZNRD2, RPL36, TMSB10, RBX1, MRPS12, RWDD1, CSNK2B, ISCA2,
PRSS23, MDH2, MRPS16, PSMD14, SHARPIN, SIGMAR1, SLC38A5, ZNF706, JMJD4, COMT, TMEM9B, PRDX1, MRPL36, PUSL1, RAB32, ZNF511, ATP5MJ, NUTF2, SELENOT, CBR1, TMEM183A, DCTN3, TAGLN2, DHRSX, POPDC3,
CMAS, RHEB, NDUFB7, MEA1, RABEPK, SH3BGRL3, PFDN1, COPS6, TMA7, RAB4A, TSPO, MRPL1, AC004556.1, ARPC5L, MRPL3, NAA38, GEMIN7, MRPL52, SNRNP40, BLOC1S4, NDUFC2, PEBP1, SLC25A1, POLE4, MRPL19,
INPP1, DDX56, TMEM258, WDR18, THOC7, DCXR, GRPEL1, SLIRP, TPGS2, MRPL33, MRPL22, MTX2, WDR83OS, POLR2K, ELOVL1, CDO1, RNASET2, COX5B, MTG1, UFD1, NDUFA8, PSMD7, UQCC2, GTF2E2, RALA,
ARL2, NDUFA11, ROMO1, NDUFB11, FTSJ1, NAPRT, PSMA2, NSMCE4A, FKBP3, TIMM9, MRPL24, PDCD6, PTPMT1, BCKDK, DYNC2I2, SOD1, MICOS13, SERF2, COA4, RAB34, MYL6, ATP5MK, MRPL55, CIAPIN1, BUD31
